Organism: Homo sapiens
Source: ChEA3 tissue library, all tissues
Content: genes co-expressed with the factor in samples of this tissue

Co-expressed genes (300):
HNRNPA1P54, ZNF26, ZNF268, SHOX, RP11-49P4.7, BTBD7P1, CACNA1D, RPLP0P2, SAG, RP11-267J23.4, NPM1P40, AC156455.2, RP11-510I21.1, HNRNPA1P40, CMB9-22P13.1, ZBTB8B, VIRMA, NEUROD2, PGM5P2, NDUFV3, MARVELD2, PCDHB1, TPH1, BMPR1B, TSLIG1,
ZNF660, ZBTB8A, CA5A, GNRHR2, PPARA, ZNF713, RP11-44M6.3, AC073065.3, NTNG1, KCNG4, LMOD3, C5AR2, TFAP4, GTF2IP7, SPATA17, RPS6KA5, ZNF688, RPSAP48, FOXP1, TRAPPC4, MIXL1, MLLT3, SLC60A2P1, RP3-499B10.3, RP4-569D19.5,
AP1M1, HINFP, ZNF793, MCF2L2, IGHVII-30-43, SWSAP1, PDZD7, XPNPEP3, METTL21A, FAM221A, PGBD4, CACNA1A, SLC2A4, CNR2, RSKR, RP11-38O23.4, ZNF891, RILPL1, SLC35E3, LIPH, ZNF382, ZKSCAN3, GTF2IP13, AC006509.7, GMFB,
HOOK3, MOGAT3, RP11-290O12.1, ZNF397, TRIM73, TRIM72, HSPA4, USP8, HERC2P5, CTD-2521M24.4, YIPF4, RNFT2, FBXL18, ZNF527, GRAMD4P3, XKR4, TCF23, SLC9A4, ZFP82, RP13-93L13.2, ZNF829, CNNM2, AC000367.1, RP11-286N22.8, AFMID,
CEP43, FAM227A, HERC2P8, SPINK9, TMEM266, RP11-93O17.2, COA8, SLITRK5, NOG, PRR19, SPATA4, MTHFD2P1, TSLIG3C, PLEKHA3, KCNJ3, YWHAQP5, TERB1, C2orf92, SLC27A5, AP4S1, EFCAB11, PTGES3L, NPFFR1, ZNF556, MPLKIP,
C8orf34, MPV17L, ZNF557, SLC36A2, PSMG4, C2orf81, MORN3, PDE11A, WTIP, RP5-1000K24.2, ZNF347, LRRC69, MGAT4C, ADAMTSL3, SNRPD1, ZNF70, ZNF414, CCDC122, CATSPERG, RP11-111M22.2, METTL2B, GPALPP1, RP11-325O24.5, POU2F2, TTC7B,
SCLY, RPS6KA6, ZNF716, NUGGC, NMD3, CDKL5, LRTM1, CHST12, NEGR1, CIBAR1P2, LYRM4, ZNF320, PDE6A, ARMCX7P, KIAA1210, CRPPA, ARHGEF26, RP11-307A17.2, GJD2, ALG14, C2CD3, RP5-878I13.1, RP11-229P13.2, RAD54L2, PRR23C,
DHODH, CBLN1, DMAC2L, ZNF431, GABPB2, ATAD3C, CRYBB2P1, PPP5D1P, GPLD1, C4orf36, OLA1P3, GPM6A, OPRD1, DMC1, GSTO2, RP1-34L19.1, ASB3, RP11-24B13.2, HTATSF1P1, MYO3B, RP11-15G8.1, USHBP1, LRRC57, ZNF99, RAB12,
RP11-354K4.1, RP11-44D5.1, NEK8, RP5-994D16.11, GDPGP1, P2RX5-TAX1BP3, HMGN1P14, HCAR1, AP006285.1, AP006285.2, STPG1, ZNF785, ANKRD12, HYKK, CCNB3P1, SIX3, PAAF1, ZBTB25, SLITRK4, TMEM192, DISP2, SPP2, SUZ12P1, ZNF506, KCNJ2,
TAF8, AC008565.1, RRN3P3, RP11-484L7.1, GEMIN6, TMEM212, CFAP74, LRMDA, CYSLTR1, MMACHC, RP11-179A10.2, ZNF674, DCDC1, ZNF419, FAM124A, NIFKP4, UBE2Q2P1, MAP6, KCNMB1, ZNF385C, CTC-281F24.3, FTO, CHST5, KB-1980E6.2, ZNF264,
KLHDC10, RP11-113I24.1, XKR9, HYPK, METTL2A, RPAIN, LRTOMT, ODF2L, SINHCAFP3, TCEANC2, MRPS17P1, WIPF3, NEDD4, MYO15A, ACER1, LRRC37A, KIR3DX1, CHST6, TMEM213, TSSC2, MAB21L3, GBP1P1, LINC02210, TMEM68, PLD5,
STAG2, SFI1, AL354828.2, CTSLP2, SLC26A8, ZNF101, PLA2G4C, ATP1A4, HMGB1P8, EMX2, RHD, SLC25A16, ZNF665, GTF2IRD2, S1PR2, PEX26, KLLN, RP11-153M7.3, SCRG1, PRRG3, RP11-503N18.5, SCAND2P, CRX, DNASE1, REXO1L1P

Transcription factor: ZC3H8 (zinc finger CCCH-type containing 8)
